GO term: phagocytosis, recognition
Species: Dictyostelium discoideum
Database: Gene Ontology annotations
Description: The initial step in phagocytosis involving adhesion to bacteria, immune complexes and other particulate matter, or an apoptotic cell and based on recognition of factors such as bacterial cell wall components, opsonins like complement and antibody or protein receptors and lipids like phosphatidyl serine, and leading to intracellular signaling in the phagocytosing cell.
Identifier: GO:0006910
Synonyms: recognition of phagocytosed substance by phagocytic cell
Parent terms: is a cell recognition; part of phagocytosis
Aspect: biological process
Evidence codes: IEA electronic annotation; IGI genetic interaction

Genes annotated directly (3):
- vacC (band 7 family protein): involved in, IGI with vacA, vacB PMID:32482795
- vacA (prohibitin domain-containing protein): involved in, IGI with vacB, vacC PMID:32482795; IEA
- vacB (prohibitin domain-containing protein): involved in, IGI with vacA, vacC PMID:32482795; IEA
